# resistance to chemicals: normal (Calcofluor White)

Organism: Saccharomyces cerevisiae S288C
Source: Saccharomyces Genome Database phenotype annotations

Genes whose perturbation gives this phenotype (47):
- ARC18 (Arc18p): null, systematic mutation set PMID:15715908
- AST1 (Ast1p): null, systematic mutation set PMID:15715908
- ATP17 (F1F0 ATP synthase subunit f): null, systematic mutation set PMID:15715908
- BEM4 (Bem4p): null, systematic mutation set PMID:15715908
- CHS1 (chitin synthase CHS1): null, systematic mutation set PMID:15715908
- COQ2 (4-hydroxybenzoate octaprenyltransferase): null, systematic mutation set PMID:15715908
- CTK2 (Ctk2p): null, systematic mutation set PMID:15715908
- DOT1 (histone methyltransferase DOT1): null, systematic mutation set PMID:15715908
- GRS1 (glycine--tRNA ligase): null, systematic mutation set PMID:15715908
- HBT1 (Hbt1p): null, systematic mutation set PMID:15715908
- IST3 (U2 snRNP complex subunit IST3): null, systematic mutation set PMID:15715908
- IXR1 (DNA-binding transcription repressor IXR1): null, systematic mutation set PMID:15715908
- LAT1 (dihydrolipoyllysine-residue acetyltransferase): null, systematic mutation set PMID:15715908
- LST4 (Lst4p): null, systematic mutation set PMID:15715908
- MDM12 (ERMES complex subunit MDM12): null, systematic mutation set PMID:15715908
- MRX20 (Mrx20p): null, systematic mutation set PMID:15715908
- NUP133 (Nup133p): null, systematic mutation set PMID:15715908
- PAU24 (seripauperin PAU24): null, systematic mutation set PMID:15715908
- PDE2 (3',5'-cyclic-nucleotide phosphodiesterase PDE2): null, systematic mutation set PMID:15715908
- PEA2 (Pea2p): null, systematic mutation set PMID:15715908
- PET8 (Pet8p): null, systematic mutation set PMID:15715908
- PEX14 (Pex14p): null, systematic mutation set PMID:15715908
- PEX6 (AAA family ATPase peroxin 6): null, systematic mutation set PMID:15715908
- PRE9 (proteasome core particle subunit alpha 3): null, systematic mutation set PMID:15715908
- QDR2 (cation transporter): null, systematic mutation set PMID:15715908
- RGD1 (GTPase-activating protein RGD1): null, systematic mutation set PMID:15715908
- RGL1 (Rgl1p): null, systematic mutation set PMID:15715908
- RPA34 (DNA-directed RNA polymerase I subunit RPA34): null, systematic mutation set PMID:15715908
- RPL14A (60S ribosomal protein eL14 RPL14A): null, systematic mutation set PMID:15715908
- RPO41 (DNA-directed RNA polymerase): null, systematic mutation set PMID:15715908
- RSA1 (Rsa1p): null, systematic mutation set PMID:15715908
- RVS161 (amphiphysin-like protein RVS161): null, systematic mutation set PMID:15715908
- RVS167 (amphiphysin): null, systematic mutation set PMID:15715908
- SHE9 (She9p): null, systematic mutation set PMID:15715908
- SHS1 (septin SHS1): null, systematic mutation set PMID:15715908
- SLM3 (tRNA-5-taurinomethyluridine 2-sulfurtransferase): null, systematic mutation set PMID:15715908
- SPA2 (Spa2p): null, systematic mutation set PMID:15715908
- SPF1 (ion-transporting P-type ATPase SPF1): null, systematic mutation set PMID:15715908
- UBI4 (ubiquitin): null, systematic mutation set PMID:15715908
- UBP13 (ubiquitin-specific protease UBP13): null, systematic mutation set PMID:15715908
- YCX1 (Ycx1p): null, systematic mutation set PMID:15715908
- YDL032W: null, systematic mutation set PMID:15715908
- YGL081W (uncharacterized protein): null, systematic mutation set PMID:15715908
- YGL152C: null, systematic mutation set PMID:15715908
- YNL235C: null, systematic mutation set PMID:15715908
- YPK1 (serine/threonine protein kinase YPK1): null, systematic mutation set PMID:15715908
- YTA12 (m-AAA protease subunit YTA12): null, systematic mutation set PMID:15715908

Parent terms: is a resistance to chemicals: normal
